glomerulonephritis pathway
Rattus norvegicus, Rat Genome Database Pathway Ontology annotations

Glomerulonephritis is accompanied by inflammation of the capillary loops in the glomeruli of the kidney. It occurs in acute, subacute, and chronic forms and may be secondary to hemolytic streptococcal infection. Evidence also supports possible immune or autoimmune mechanisms.

Identifier: PW:0000302
Parent terms: is a kidney disease pathway
Evidence codes: IEP expression pattern; ISO sequence orthology

Genes annotated directly (2):
- Itga8 (integrin subunit alpha 8): IEP PMID:10504498
- Itgb1 (integrin subunit beta 1): ISO PMID:9355070
